response to insulin-like growth factor stimulus
Macaca mulatta, Gene Ontology annotations

Any process that results in a change in state or activity of a cell or an organism (in terms of movement, secretion, enzyme production, gene expression, etc.) as a result of an insulin-like growth factor stimulus.

Identifier: GO:1990418
Parent terms: is a response to hormone
Aspect: biological process
Evidence codes: ISS sequence or structural similarity

Genes annotated directly (1):
- AKT1 (AKT serine/threonine kinase 1): involved in, ISS
